Pathway: Ornithine Aminotransferase Deficiency (OAT Deficiency)
Species: Rattus norvegicus
Database: SMPDB, Enrichment Map gene sets
Identifier: SMP0000363
Note: members projected from human orthologs

Genes (19):
Arg1, Asl, Ass1, Ckb, Cps1, Dao, Eprs1, Gamt, Gatm, Glud1, Got1, Nos1, Oat, Otc, P4ha3, Prodh1, Pycr2, Rars2, Slc25a15
